unsaturated monocarboxylic acid metabolic process
Rattus norvegicus, Gene Ontology annotations

The chemical reactions and pathways involving unsaturated monocarboxylic acids, any organic acid containing one carboxyl (COOH) group or anion (COO-) and one or more unsaturated C-C bonds.

Identifier: GO:0032789
Synonyms: unsaturated monocarboxylate metabolic process; unsaturated monocarboxylic acid metabolism
Parent terms: is a monocarboxylic acid metabolic process
Aspect: biological process
Evidence codes: IEA electronic annotation; ISO sequence orthology

Genes annotated directly (3):
- Acot4 (acyl-CoA thioesterase 4): involved in, IEA; ISO
- Acot5 (acyl-CoA thioesterase 5): involved in, ISO
- Acot3 (acyl-CoA thioesterase 3): involved in, IEA; ISO
